Organism: Arabidopsis thaliana
Source: AGRIS AtRegNet (part 1 of 2)

DAP-seq targets, PMID 27203113 (3888):
3xHMG-box1, 4CL1, 4CL5, 5PTase14, A/N-InvF, A7, AAE12, AAE15, AAO2, AAP1, AAP3, AATP1, ABAP1, ABC4, ABCA3, ABCA4, ABCA5, ABCA7, ABCA8, ABCB11, ABCB12, ABCB14, ABCB17, ABCB19, ABCB2,
ABCB21, ABCB3, ABCB7, ABCB9, ABCC10, ABCC12, ABCC14, ABCC2, ABCC4, ABCC6, ABCD1, ABCE3, ABCG10, ABCG11, ABCG15, ABCG16, ABCG17, ABCG18, ABCG19, ABCG2, ABCG23, ABCG29, ABCG31, ABCG33, ABCG35,
ABCG38, ABCG39, ABCG4, ABCG42, ABCG8, ABCG9, ABCI16, ABCI9, ABO5, ACHT3, ACOS5, ACR3, ACR8, ACS11, ACS2, ACS4, ACS5, ACS7, ACS8, ACS9, ACT12, ACT9, ACYB-2, ADC2, ADF5,
ADF9, ADR1-L2, AFP3, AGAL2, AGC1.7, AGF1, AGL103, AGL20, AGL23, AGL50, AGL51, AGL56, AGL6, AGL82, AGL83, AGL94, AGL95, AGL97, AGO7, AGP1, AGP27, AGP3, AGP41, AGT, AIG1,
AIRP1, AIRP2, AKN2, AL7, ALATS, ALDH2B4, ALDH3F1, ALDH3H1, ALE1, ALN, ALPHA DOX2, ALPHA-SNAP1, AME3, AMR1, AMT1;1, AMT1;2, AMT1;4, AMT2, AMY1, ANAC026, ANAC087, ANNAT4, ANX2, AO1, AO4,
AOS, AOX1A, AOX1B, AOX1C, AP4.3A, APK2A, APL, APRR4, APS2, APT5, APX3, APX6, AR781, ARAB-1, ARAD2, ARCK1, ARD3, ARF16, ARI10, ARI12, ARI13, ARI3, ARI6, ARI9, ARO1,
arpc2b, ARR9, ARV2, ASE3, ASHR2, ASL1, ASN3, ASP4, AST91, AT1G01130, AT1G01150, AT1G01180, AT1G01320, AT1G01390, AT1G01453, AT1G01630, AT1G01660, AT1G02020, AT1G02470, AT1G02540, AT1G02570, AT1G02630, AT1G02650, AT1G02670, AT1G03010,
AT1G03020, AT1G03050, AT1G03070, AT1G03390, AT1G03620, AT1G03660, AT1G03670, AT1G03740, AT1G03990, AT1G04350, AT1G04360, AT1G04380, AT1G04457, AT1G04470, AT1G04500, AT1G04670, AT1G04890, AT1G04910, AT1G05020, AT1G05320, AT1G05615, AT1G05675, AT1G05700, AT1G05990, AT1G06020,
AT1G06148, AT1G06340, AT1G06645, AT1G06923, AT1G07050, AT1G07190, AT1G07460, AT1G07747, AT1G07850, AT1G08040, AT1G08125, AT1G08340, AT1G08790, AT1G08800, AT1G08890, AT1G09170, AT1G09370, AT1G09400, AT1G09410, AT1G09640, AT1G09680, AT1G09812, AT1G09820, AT1G09880, AT1G10040,
AT1G10090, AT1G10340, AT1G10380, AT1G10385, AT1G10400, AT1G10610, AT1G10640, AT1G10810, AT1G10880, AT1G10890, AT1G11070, AT1G11160, AT1G11330, AT1G11340, AT1G11410, AT1G11440, AT1G11520, AT1G11608, AT1G11620, AT1G11690, AT1G11770, AT1G11803, AT1G11810, AT1G11860, AT1G11915,
AT1G11990, AT1G12244, AT1G12855, AT1G12870, AT1G12960, AT1G13195, AT1G13200, AT1G13310, AT1G13410, AT1G13630, AT1G13640, AT1G13670, AT1G13920, AT1G13970, AT1G14160, AT1G14200, AT1G14240, AT1G14270, AT1G14340, AT1G14390, AT1G14686, AT1G14710, AT1G14780, AT1G14890, AT1G15125,
AT1G15450, AT1G15560, AT1G15850, AT1G16320, AT1G16560, AT1G16740, AT1G16760, AT1G16770, AT1G16905, AT1G17010, AT1G17270, AT1G17340, AT1G17345, AT1G17400, AT1G17620, AT1G17744, AT1G17780, AT1G17910, AT1G18191, AT1G18390, AT1G18490, AT1G18810, AT1G18960, AT1G19020, AT1G19160,
AT1G19200, AT1G19390, AT1G19540, AT1G19560, AT1G19835, AT1G20120, AT1G20180, AT1G20240, AT1G20280, AT1G20320, AT1G20360, AT1G20500, AT1G20520, AT1G20740, AT1G20790, AT1G20795, AT1G20920, AT1G20940, AT1G21220, AT1G21330, AT1G21340, AT1G21400, AT1G21470, AT1G21528, AT1G21529,
AT1G21790, AT1G21975, AT1G22160, AT1G22230, AT1G22290, AT1G22570, AT1G22660, AT1G23030, AT1G23037, AT1G23040, AT1G23149, AT1G23150, AT1G23200, AT1G23250, AT1G23300, AT1G23390, AT1G23510, AT1G23520, AT1G23560, AT1G23710, AT1G24110, AT1G24212, AT1G24420, AT1G24430, AT1G24485,
AT1G24580, AT1G25240, AT1G25300, AT1G26140, AT1G26200, AT1G26380, AT1G26390, AT1G26400, AT1G26410, AT1G26420, AT1G26620, AT1G26640, AT1G26680, AT1G26690, AT1G26730, AT1G26790, AT1G26800, AT1G26970, AT1G27040, AT1G27050, AT1G27170, AT1G27260, AT1G27270, AT1G27285, AT1G27670,
AT1G27710, AT1G27860, AT1G27930, AT1G27990, AT1G28000, AT1G28020, AT1G28030, AT1G28100, AT1G28323, AT1G28570, AT1G28600, AT1G28610, AT1G28650, AT1G28660, AT1G28685, AT1G28700, AT1G28720, AT1G29010, AT1G29020, AT1G29025, AT1G29080, AT1G29090, AT1G29100, AT1G29200, AT1G29460,
AT1G29475, AT1G29560, AT1G29640, AT1G29660, AT1G29715, AT1G29720, AT1G30050, AT1G30080, AT1G30190, AT1G30250, AT1G30320, AT1G30350, AT1G30660, AT1G30670, AT1G30680, AT1G30700, AT1G30710, AT1G30750, AT1G30780, AT1G30820, AT1G30845, AT1G30860, AT1G30910, AT1G30925, AT1G31300,
AT1G31450, AT1G31490, AT1G31530, AT1G31550, AT1G31720, AT1G31760, AT1G32250, AT1G32470, AT1G32890, AT1G32910, AT1G32920, AT1G33030, AT1G33320, AT1G33350, AT1G33440, AT1G33530, AT1G33700, AT1G33710, AT1G33813, AT1G33925, AT1G34050, AT1G34100, AT1G34110, AT1G34160, AT1G34420,
AT1G34490, AT1G34500, AT1G34530, AT1G34545, AT1G34570, AT1G34575, AT1G35050, AT1G35320, AT1G35330, AT1G35350, AT1G35420, AT1G36110, AT1G36220, AT1G36880, AT1G38430, AT1G40470, AT1G41760, AT1G42980, AT1G43020, AT1G43030, AT1G43040, AT1G43600, AT1G43610, AT1G43630, AT1G43781,
AT1G43810, AT1G43895, AT1G43910, AT1G44080, AT1G44180, AT1G44382, AT1G45063, AT1G45545, AT1G45760, AT1G47530, AT1G47610, AT1G47625, AT1G47885, AT1G48060, AT1G48195, AT1G48250, AT1G48400, AT1G48405, AT1G48510, AT1G48530, AT1G48640, AT1G48780, AT1G48810, AT1G48830, AT1G48870,
AT1G48980, AT1G49050, AT1G49110, AT1G49280, AT1G49290, AT1G49390, AT1G49450, AT1G49470, AT1G49750, AT1G49900, AT1G49960, AT1G49975, AT1G50040, AT1G50070, AT1G50100, AT1G50210, AT1G50280, AT1G50330, AT1G50450, AT1G50580, AT1G50630, AT1G50680, AT1G50870, AT1G51000, AT1G51120,
AT1G51410, AT1G51440, AT1G51790, AT1G51802, AT1G51810, AT1G51890, AT1G51900, AT1G52020, AT1G52085, AT1G52140, AT1G52190, AT1G52210, AT1G52220, AT1G52315, AT1G52430, AT1G52450, AT1G52560, AT1G52660, AT1G52780, AT1G53010, AT1G53290, AT1G53330, AT1G53430, AT1G53543, AT1G53550,
AT1G53625, AT1G53630, AT1G53780, AT1G53820, AT1G53930, AT1G54010, AT1G54035, AT1G54200, AT1G54230, AT1G54300, AT1G54550, AT1G54600, AT1G54640, AT1G55030, AT1G55035, AT1G55050, AT1G55265, AT1G55430, AT1G55550, AT1G55604, AT1G55770, AT1G55880, AT1G56030, AT1G56040, AT1G56090,
AT1G56242, AT1G56400, AT1G56670, AT1G56710, AT1G57565, AT1G57580, AT1G57590, AT1G57720, AT1G57790, AT1G57850, AT1G58040, AT1G58120, AT1G58122, AT1G58170, AT1G59453, AT1G59550, AT1G59740, AT1G59860, AT1G60010, AT1G60160, AT1G60240, AT1G60300, AT1G60340, AT1G60380, AT1G60520,
AT1G60590, AT1G60750, AT1G60783, AT1G61050, AT1G61060, AT1G61330, AT1G61360, AT1G61460, AT1G61575, AT1G61600, AT1G61610, AT1G61660, AT1G61860, AT1G61880, AT1G62120, AT1G62160, AT1G62170, AT1G62290, AT1G62320, AT1G62420, AT1G62660, AT1G62690, AT1G62780, AT1G62820, AT1G62870,
AT1G63100, AT1G63170, AT1G63220, AT1G63340, AT1G63350, AT1G63530, AT1G63540, AT1G63750, AT1G64020, AT1G64035, AT1G64065, AT1G64107, AT1G64270, AT1G64290, AT1G64295, AT1G64330, AT1G64830, AT1G64910, AT1G65140, AT1G65160, AT1G65170, AT1G65483, AT1G65560, AT1G65570, AT1G65875,
AT1G66010, AT1G66060, AT1G66110, AT1G66130, AT1G66190, AT1G66210, AT1G66450, AT1G66460, AT1G66540, AT1G66660, AT1G66780, AT1G66820, AT1G66830, AT1G66860, AT1G66870, AT1G66920, AT1G66930, AT1G66940, AT1G66990, AT1G67000, AT1G67020, AT1G67120, AT1G67270, AT1G67328, AT1G67510,
AT1G67520, AT1G67570, AT1G67855, AT1G67856, AT1G67900, AT1G68220, AT1G68330, AT1G68490, AT1G68552, AT1G68620, AT1G68730, AT1G68780, AT1G68845, AT1G68970, AT1G69030, AT1G69160, AT1G69480, AT1G69572, AT1G69580, AT1G69630, AT1G69730, AT1G69790, AT1G69840, AT1G69860, AT1G69910,
AT1G70120, AT1G70420, AT1G70550, AT1G70750, AT1G70820, AT1G71000, AT1G71015, AT1G71280, AT1G71360, AT1G71370, AT1G71940, AT1G72100, AT1G72131, AT1G72430, AT1G72460, AT1G72480, AT1G72490, AT1G72620, AT1G72760, AT1G72800, AT1G72810, AT1G73160, AT1G73340, AT1G73480, AT1G73490,
AT1G73850, AT1G74410, AT1G74820, AT1G74870, AT1G74910, AT1G74940, AT1G75050, AT1G75090, AT1G75180, AT1G75260, AT1G75290, AT1G75710, AT1G75860, AT1G76050, AT1G76240, AT1G76280, AT1G76290, AT1G76590, AT1G76770, AT1G76780, AT1G76892, AT1G76980, AT1G77010, AT1G77095, AT1G77480,
AT1G77520, AT1G77530, AT1G77730, AT1G77830, AT1G77932, AT1G78010, AT1G78030, AT1G78070, AT1G78190, AT1G78230, AT1G78400, AT1G78450, AT1G78520, AT1G78640, AT1G78720, AT1G78820, AT1G78940, AT1G78990, AT1G79030, AT1G79245, AT1G79390, AT1G79480, AT1G79620, AT1G80120, AT1G80150,
AT1G80250, AT1G80320, AT1G80540, AT1G80831, AT1G80960, AT2G01023, AT2G01275, AT2G01780, AT2G01810, AT2G01900, AT2G01920, AT2G02030, AT2G02290, AT2G02400, AT2G02770, AT2G02780, AT2G02880, AT2G02900, AT2G03000, AT2G03010, AT2G03200, AT2G03250, AT2G03410, AT2G03500, AT2G03550,
AT2G03565, AT2G03610, AT2G03915, AT2G04050, AT2G04066, AT2G04070, AT2G04170, AT2G04220, AT2G04480, AT2G04790, AT2G04810, AT2G04820, AT2G04840, AT2G05060, AT2G05090, AT2G05120, AT2G05330, AT2G05360, AT2G05420, AT2G05430, AT2G05600, AT2G05635, AT2G06060, AT2G06140, AT2G06770,
AT2G06840, AT2G06908, AT2G06910, AT2G07213, AT2G07540, AT2G07550, AT2G07700, AT2G08986, AT2G10220, AT2G10440, AT2G10450, AT2G10617, AT2G10710, AT2G11190, AT2G11778, AT2G11970, AT2G12320, AT2G12660, AT2G13080, AT2G13116, AT2G13460, AT2G13623, AT2G13630, AT2G14090, AT2G14200,
AT2G14440, AT2G14500, AT2G14510, AT2G14535, AT2G14550, AT2G14690, AT2G14835, AT2G15120, AT2G15128, AT2G15130, AT2G15300, AT2G15325, AT2G15760, AT2G15815, AT2G16050, AT2G16220, AT2G16230, AT2G16310, AT2G16380, AT2G16460, AT2G16668, AT2G16730, AT2G16750, AT2G16760, AT2G16810,
AT2G16960, AT2G17000, AT2G17010, AT2G17050, AT2G17060, AT2G17160, AT2G17170, AT2G17477, AT2G17710, AT2G17723, AT2G17740, AT2G17845, AT2G18140, AT2G18150, AT2G18193, AT2G18330, AT2G18340, AT2G18480, AT2G18540, AT2G18570, AT2G18721, AT2G18780, AT2G18860, AT2G19210, AT2G19220,
AT2G19410, AT2G19610, AT2G19890, AT2G19910, AT2G19920, AT2G20030, AT2G20350, AT2G20360, AT2G20625, AT2G20670, AT2G20720, AT2G20970, AT2G21220, AT2G21430, AT2G21720, AT2G21780, AT2G21895, AT2G21980, AT2G22335, AT2G22460, AT2G22650, AT2G22890, AT2G23270, AT2G23400, AT2G23450,
AT2G23680, AT2G23755, AT2G23830, AT2G23834, AT2G23870, AT2G24130, AT2G24140, AT2G24310, AT2G24370, AT2G24420, AT2G24460, AT2G24510, AT2G24560, AT2G24700, AT2G24800, AT2G24945, AT2G25040, AT2G25200, AT2G25330, AT2G25380, AT2G25460, AT2G25605, AT2G26130, AT2G26135, AT2G26240,
AT2G26450, AT2G26490, AT2G26680, AT2G26695, AT2G26750, AT2G27060, AT2G27270, AT2G27280, AT2G27410, AT2G27420, AT2G27505, AT2G27520, AT2G27730, AT2G27750, AT2G27980, AT2G28085, AT2G28090, AT2G28200, AT2G28270, AT2G28490, AT2G28580, AT2G28590, AT2G28770, AT2G28780, AT2G29010,
AT2G29040, AT2G29060, AT2G29160, AT2G29180, AT2G29220, AT2G29250, AT2G29280, AT2G29300, AT2G29360, AT2G29370, AT2G29430, AT2G29610, AT2G29620, AT2G29780, AT2G29790, AT2G29800, AT2G29820, AT2G29870, AT2G29930, AT2G30060, AT2G30090, AT2G30220, AT2G30300, AT2G30310, AT2G30505,
AT2G30560, AT2G30830, AT2G30942, AT2G31210, AT2G31345, AT2G31410, AT2G31460, AT2G31550, AT2G31560, AT2G31725, AT2G31990, AT2G32050, AT2G32070, AT2G32140, AT2G32235, AT2G32350, AT2G32360, AT2G32750, AT2G32820, AT2G33090, AT2G33160, AT2G33190, AT2G33300, AT2G33350, AT2G33420,
AT2G33430, AT2G33680, AT2G33720, AT2G33780, AT2G33855, AT2G34000, AT2G34020, AT2G34030, AT2G34170, AT2G34240, AT2G34270, AT2G34280, AT2G34360, AT2G34380, AT2G34530, AT2G34610, AT2G34740, AT2G34820, AT2G34890, AT2G34930, AT2G35080, AT2G35380, AT2G35382, AT2G35420, AT2G35430,
AT2G35480, AT2G35585, AT2G35615, AT2G35680, AT2G35945, AT2G36240, AT2G36650, AT2G36690, AT2G36700, AT2G36770, AT2G36780, AT2G36815, AT2G36916, AT2G37290, AT2G37370, AT2G37470, AT2G37660, AT2G37750, AT2G37820, AT2G37910, AT2G37950, AT2G38100, AT2G38150, AT2G38365, AT2G38500,
AT2G38646, AT2G38790, AT2G38950, AT2G39300, AT2G39490, AT2G39690, AT2G39850, AT2G39855, AT2G39870, AT2G40116, AT2G40130, AT2G40250, AT2G40350, AT2G40360, AT2G40390, AT2G40450, AT2G40680, AT2G40910, AT2G40925, AT2G40990, AT2G41150, AT2G41330, AT2G41415, AT2G41473, AT2G41780,
AT2G41930, AT2G41970, AT2G42300, AT2G42460, AT2G42470, AT2G42550, AT2G42560, AT2G42730, AT2G42835, AT2G42900, AT2G42930, AT2G42990, AT2G43120, AT2G43150, AT2G43180, AT2G43230, AT2G43255, AT2G43610, AT2G43700, AT2G43745, AT2G43860, AT2G43880, AT2G43930, AT2G43960, AT2G44230,
AT2G44255, AT2G44370, AT2G44380, AT2G44390, AT2G44410, AT2G44670, AT2G44780, AT2G44830, AT2G44930, AT2G45040, AT2G45220, AT2G45300, AT2G45530, AT2G45720, AT2G45730, AT2G45750, AT2G45840, AT2G46140, AT2G46170, AT2G46494, AT2G46850, AT2G47010, AT2G47360, AT2G47560, AT2G47870,
AT2G48030, AT2G48090, AT3G01030, AT3G01085, AT3G01190, AT3G01270, AT3G01490, AT3G01660, AT3G01750, AT3G01830, AT3G01870, AT3G01880, AT3G02100, AT3G02125, AT3G02480, AT3G02500, AT3G02590, AT3G02650, AT3G02670, AT3G03000, AT3G03440, AT3G03510, AT3G03670, AT3G03870, AT3G03880,
AT3G03920, AT3G04050, AT3G04150, AT3G04200, AT3G04715, AT3G04750, AT3G05150, AT3G05220, AT3G05320, AT3G05327, AT3G05350, AT3G05390, AT3G05460, AT3G05470, AT3G05540, AT3G05600, AT3G05602, AT3G05620, AT3G05640, AT3G05746, AT3G05770, AT3G05905, AT3G06070, AT3G06280, AT3G06390,
AT3G06640, AT3G06780, AT3G06880, AT3G07070, AT3G07195, AT3G07230, AT3G07250, AT3G07310, AT3G07570, AT3G07620, AT3G07810, AT3G07820, AT3G07830, AT3G08870, AT3G09320, AT3G09330, AT3G09550, AT3G09830, AT3G10320, AT3G10350, AT3G10470, AT3G10680, AT3G10820, AT3G10910, AT3G10912,
AT3G10986, AT3G11210, AT3G11280, AT3G11300, AT3G11320, AT3G11350, AT3G11380, AT3G11385, AT3G11405, AT3G11490, AT3G11773, AT3G12190, AT3G12420, AT3G12540, AT3G12710, AT3G12850, AT3G13229, AT3G13590, AT3G13600, AT3G13610, AT3G13700, AT3G13820, AT3G13825, AT3G13830, AT3G13840,
AT3G13910, AT3G13980, AT3G14250, AT3G14360, AT3G14380, AT3G14452, AT3G14480, AT3G14710, AT3G14760, AT3G14855, AT3G14970, AT3G15040, AT3G15115, AT3G15220, AT3G15240, AT3G15280, AT3G15330, AT3G15350, AT3G15490, AT3G15518, AT3G15570, AT3G15700, AT3G15720, AT3G15770, AT3G15940,
AT3G15960, AT3G16175, AT3G16180, AT3G16350, AT3G16370, AT3G16510, AT3G16600, AT3G16650, AT3G16850, AT3G16851, AT3G17110, AT3G17280, AT3G17520, AT3G17540, AT3G17550, AT3G18050, AT3G18120, AT3G18170, AT3G18535, AT3G18670, AT3G18720, AT3G18900, AT3G18950, AT3G19002, AT3G19010,
AT3G19055, AT3G19230, AT3G19240, AT3G19320, AT3G19390, AT3G19410, AT3G19460, AT3G19470, AT3G19508, AT3G19540, AT3G19595, AT3G19610, AT3G19615, AT3G19800, AT3G19850, AT3G19920, AT3G19940, AT3G20200, AT3G20220, AT3G20360, AT3G20541, AT3G20700, AT3G20720, AT3G20850, AT3G20980,
AT3G20990, AT3G21040, AT3G21120, AT3G21130, AT3G21210, AT3G21320, AT3G21330, AT3G21338, AT3G21340, AT3G21570, AT3G21650, AT3G21755, AT3G21781, AT3G21791, AT3G22030, AT3G22133, AT3G22410, AT3G22440, AT3G22560, AT3G22700, AT3G22720, AT3G22723, AT3G22730, AT3G22770, AT3G23175,
AT3G23190, AT3G23270, AT3G23360, AT3G23420, AT3G23470, AT3G23480, AT3G23510, AT3G23530, AT3G23770, AT3G24093, AT3G24100, AT3G24200, AT3G24230, AT3G24240, AT3G24250, AT3G24460, AT3G24580, AT3G24615, AT3G24640, AT3G24690, AT3G24750, AT3G24780, AT3G25290, AT3G25510, AT3G25550,
AT3G25590, AT3G25600, AT3G25610, AT3G25630, AT3G25960, AT3G26050, AT3G26140, AT3G26470, AT3G26490, AT3G26580, AT3G26612, AT3G26782, AT3G26820, AT3G26880, AT3G26910, AT3G27030, AT3G27150, AT3G27230, AT3G27865, AT3G27965, AT3G28040, AT3G28193, AT3G28223, AT3G28412, AT3G28420,
AT3G28510, AT3G28560, AT3G28570, AT3G28580, AT3G28590, AT3G28600, AT3G28610, AT3G28770, AT3G28780, AT3G28790, AT3G28918, AT3G29034, AT3G29153, AT3G29300, AT3G29630, AT3G29635, AT3G29641, AT3G29725, AT3G29800, AT3G30160, AT3G30214, AT3G30280, AT3G30705, AT3G30805, AT3G30841,
AT3G30875, AT3G31950, AT3G32031, AT3G32897, AT3G32925, AT3G33055, AT3G33058, AT3G33121, AT3G33130, AT3G33163, AT3G33193, AT3G42090, AT3G42386, AT3G42430, AT3G42520, AT3G42622, AT3G42800, AT3G42886, AT3G42890, AT3G43090, AT3G43180, AT3G43230, AT3G43710, AT3G43750, AT3G43760,
AT3G43850, AT3G43930, AT3G44005, AT3G44093, AT3G44605, AT3G44705, AT3G44755, AT3G44757, AT3G44760, AT3G44780, AT3G44810, AT3G44840, AT3G44960, AT3G44970, AT3G45120, AT3G45330, AT3G45390, AT3G45480, AT3G45510, AT3G45525, AT3G45540, AT3G45577, AT3G45670, AT3G45760, AT3G45790,
AT3G45810, AT3G45850, AT3G45935, AT3G45940, AT3G45965, AT3G46050, AT3G46070, AT3G46170, AT3G46260, AT3G46280, AT3G46360, AT3G46650, AT3G46710, AT3G46730, AT3G46800, AT3G46840, AT3G46850, AT3G46860, AT3G46870, AT3G46890, AT3G46901, AT3G46930, AT3G47030, AT3G47180, AT3G47330,
AT3G47342, AT3G47660, AT3G48209, AT3G48450, AT3G48760, AT3G49051, AT3G49070, AT3G49305, AT3G49510, AT3G49520, AT3G49832, AT3G49950, AT3G49970, AT3G50030, AT3G50120, AT3G50180, AT3G50230, AT3G50270, AT3G50280, AT3G50290, AT3G50295, AT3G50300, AT3G50376, AT3G50390, AT3G50400,
AT3G50610, AT3G50651, AT3G50674, AT3G50710, AT3G50755, AT3G50835, AT3G51130, AT3G51220, AT3G51325, AT3G51360, AT3G51410, AT3G51760, AT3G51870, AT3G51930, AT3G52260, AT3G52320, AT3G52330, AT3G52350, AT3G52490, AT3G52500, AT3G53040, AT3G53330, AT3G53490, AT3G53550, AT3G53810,
AT3G53840, AT3G53990, AT3G54000, AT3G54100, AT3G54130, AT3G54290, AT3G54390, AT3G54800, AT3G54802, AT3G54804, AT3G55550, AT3G55650, AT3G55710, AT3G55720, AT3G55920, AT3G56060, AT3G56080, AT3G56180, AT3G56280, AT3G56350, AT3G56410, AT3G56520, AT3G56600, AT3G57460, AT3G57790,
AT3G57840, AT3G57850, AT3G57950, AT3G58020, AT3G58210, AT3G58230, AT3G58240, AT3G58250, AT3G58310, AT3G58347, AT3G58390, AT3G58400, AT3G58420, AT3G58430, AT3G58730, AT3G58820, AT3G58877, AT3G58880, AT3G58920, AT3G59070, AT3G59110, AT3G59170, AT3G59240, AT3G59260, AT3G59340,
AT3G59440, AT3G59450, AT3G59455, AT3G59480, AT3G59510, AT3G59580, AT3G59640, AT3G59710, AT3G59840, AT3G60060, AT3G60075, AT3G60110, AT3G60176, AT3G60238, AT3G60270, AT3G60328, AT3G60410, AT3G60510, AT3G60560, AT3G60710, AT3G60966, AT3G61035, AT3G61300, AT3G61330, AT3G61390,
AT3G61500, AT3G61560, AT3G61680, AT3G61720, AT3G62370, AT3G62380, AT3G62529, AT3G62570, AT3G62650, AT3G62850, AT3G62890, AT3G63003, AT3G63020, AT3G63233, AT3G63290, AT3G63320, AT3G63360, AT3G63510, AT4G00236, AT4G00300, AT4G00467, AT4G00530, AT4G00560, AT4G00600, AT4G00750,
AT4G00780, AT4G00840, AT4G00870, AT4G00872, AT4G00920, AT4G01000, AT4G01150, AT4G01230, AT4G01290, AT4G01380, AT4G01760, AT4G01810, AT4G01960, AT4G02170, AT4G02650, AT4G02870, AT4G03220, AT4G03290, AT4G03364, AT4G03370, AT4G03975, AT4G04170, AT4G04380, AT4G04405, AT4G04410,
AT4G04423, AT4G04480, AT4G04547, AT4G04690, AT4G04972, AT4G04980, AT4G05160, AT4G05170, AT4G05240, AT4G05260, AT4G05265, AT4G05340, AT4G05370, AT4G05380, AT4G05430, AT4G05494, AT4G05540, AT4G06479, AT4G06494, AT4G06510, AT4G06525, AT4G06526, AT4G06548, AT4G06557, AT4G06565,
AT4G06570, AT4G06594, AT4G06635, AT4G06654, AT4G06658, AT4G06700, AT4G07460, AT4G07720, AT4G07932, AT4G07950, AT4G08053, AT4G08108, AT4G08160, AT4G08280, AT4G08351, AT4G08596, AT4G08657, AT4G08740, AT4G09090, AT4G09100, AT4G09120, AT4G09130, AT4G09540, AT4G09870, AT4G09940

Transcription factor: NAC057 (AT3G17730)
